# dentatorubral-pallidoluysian atrophy

Organism: Mus musculus
Source: Alliance of Genome Resources disease annotations
Evidence codes: IEA electronic annotation

An autosomal dominant cerebellar ataxia that has material basis in expansion of CAG triplet repeats (glutamine) encoding a polyglutamine tract in the atrophin-1 protein.

Associated genes (2):
- Atn1 (atrophin 1): implicated via orthology, IEA based on ATN1 (Hsa), Gug (Dme)
- Rere (arginine glutamic acid dipeptide (RE) repeats): implicated via orthology, IEA based on Gug (Dme)

Identifier: DOID:0060162
Synonyms: ataxia, chorea, seizures, and dementia; DRPLA; Haw River syndrome; HRS; myoclonic epilepsy with choreoathetosis; Naito Oyanagi disease
Parent terms: is a autosomal dominant cerebellar ataxia; is a progressive myoclonus epilepsy
